Anterior segment of eye aplasia
Homo sapiens, Human Phenotype Ontology gene annotations

Identifier: HP:0007779
Parent terms: is a Aplasia/Hypoplasia affecting the anterior segment of the eye

Genes with this phenotype in their diseases (1):
- FOXE3 (forkhead box E3): congenital primary aphakia (OMIM:610256)
